Disease: brain edema
Species: Danio rerio
Database: Alliance of Genome Resources disease annotations
Description: A brain disease that is characterized by excess accumulation of fluid in the intracellular and/or extracellular spaces of the brain, has symptom nausea, has symptom vomiting, has symptom blurred vision, has symptom seizure, has symptom coma.
Identifier: DOID:4724
Synonyms: Brain Swelling; brain swellings; Cerebral Edema; Cerebral Edemas, Vasogenic; Cytotoxic Brain Edema; Cytotoxic Cerebral Edema
Parent terms: is a Edema; is a brain disease
Child terms with annotated genes: PEHO syndrome (2)
Evidence codes: IEA electronic annotation

Associated genes (28):
- abcc8b (ATP binding cassette subfamily C member 8b): implicated via orthology, IEA based on Abcc8 (Rno)
- aqp1a.1 (aquaporin 1 (Colton blood group) a, tandem duplicate 1): marker via orthology, IEA based on AQP1 (Hsa), Aqp1 (Rno)
- aqp1a.2 (aquaporin 1 (Colton blood group) a, tandem duplicate 2): marker via orthology, IEA based on AQP1 (Hsa), Aqp1 (Rno)
- aqp3a (aquaporin 3a): marker via orthology, IEA based on AQP3 (Hsa)
- aqp3b (aquaporin 3b): marker via orthology, IEA based on AQP3 (Hsa)
- avpr1aa (arginine vasopressin receptor 1Aa): implicated via orthology, IEA based on Avpr1a (Rno)
- avpr1ab (arginine vasopressin receptor 1Ab): implicated via orthology, IEA based on Avpr1a (Rno)
- cacna1ba (calcium voltage-gated channel subunit alpha1 Ba): marker via orthology, IEA based on CACNA1B (Hsa)
- cacna1bb (calcium voltage-gated channel subunit alpha1 Bb): marker via orthology, IEA based on CACNA1B (Hsa)
- cp (ceruloplasmin): implicated via orthology, IEA based on Cp (Rno)
- crhb (corticotropin releasing hormone b): marker via orthology, IEA based on CRH (Hsa)
- f2r (coagulation factor II thrombin receptor): marker via orthology, IEA based on F2r (Rno)
- f2r2.1 (coagulation factor II thrombin receptor 2.1): marker via orthology, IEA based on F2r (Rno)
- gfap (glial fibrillary acidic protein): marker via orthology, IEA based on Gfap (Rno)
- hmox1a (heme oxygenase 1a): marker via orthology, IEA based on Hmox1 (Rno)
- icam3 (intercellular adhesion molecule 3): marker via orthology, IEA based on Icam1 (Rno)
- kcnn4 (potassium intermediate/small conductance calcium-activated channel, subfamily N, member 4): marker via orthology, IEA based on KCNN4 (Hsa)
- mmp9 (matrix metallopeptidase 9): marker via orthology, IEA based on Mmp9 (Rno)
- plaua (plasminogen activator, urokinase a): marker via orthology, IEA based on Plau (Rno)
- plaub (plasminogen activator, urokinase b): marker via orthology, IEA based on Plau (Rno)
- s100b (S100 calcium binding protein, beta (neural)): marker via orthology, IEA based on S100b (Rno)
- scn3b (sodium channel, voltage-gated, type III, beta): marker via orthology, IEA based on SCN3B (Hsa)
- serpine2 (serpin peptidase inhibitor, clade E (nexin, plasminogen activator inhibitor type 1), member 2): marker via orthology, IEA based on Serpine2 (Rno)
- serpinf1 (serpin peptidase inhibitor, clade F (alpha-2 antiplasmin, pigment epithelium derived factor), member 1): implicated via orthology, IEA based on SERPINF1 (Hsa)
- si:ch73-208g10.1 (si:ch73-208g10.1): marker via orthology, IEA based on Icam1 (Rno)
- sod2 (superoxide dismutase 2, mitochondrial): marker via orthology, IEA based on SOD2 (Hsa)
- vegfaa (vascular endothelial growth factor Aa): implicated via orthology, IEA based on Vegfa (Rno)
- vegfab (vascular endothelial growth factor Ab): implicated via orthology, IEA based on Vegfa (Rno)

Further genes annotated to more specific terms (2):
igf1, znhit3
